# decreased vertebra maximal load

Organism: Mus musculus
Source: Mouse Genome Informatics, Mammalian Phenotype annotations of single-gene genotypes

decrease in the maximal load (N) that can be sustained by a vertebra

Genes whose perturbation gives this phenotype (1):
- Fgfr3 (fibroblast growth factor receptor 3): Fgfr3<tm3.1Llm>/Fgfr3<+> PMID:37345656

Identifier: MP:0013643
Parent terms: is a decreased bone strength
